Disease: Lissencephaly type 1 due to doublecortin gene mutation
Species: Homo sapiens
Database: Orphanet rare diseases and associated genes
Description: Type 1 lissencephaly due to doublecortin (DCX) gene mutations is a semi-dominant X-linked disease characterised by intellectual deficiency and seizures that are more severe in male patients.
Identifier: ORPHA:2148
Parent terms: is a Classic lissencephaly

Associated genes (1):
- DCX (doublecortin): disease-causing germline mutation(s), PMID:20301364
